# Spironolactone Action Pathway

Organism: Homo sapiens
Source: SMPDB, Enrichment Map gene sets

Genes (31):
ATP1A1, ATP1A2, ATP1A3, ATP1A4, ATP1B1, ATP1B2, ATP1B3, ATP1B4, CLCNKA, FXYD2, NR3C2, SCNN1A, SCNN1B, SCNN1D, SCNN1G, SLC12A1, SLC12A3, SLC12A6, SLC14A2, SLC1A1, SLC22A2, SLC22A6, SLC38A4, SLC3A1, SLC3A2,
SLC6A20, SLC7A5, SLC7A6, SLC7A7, SLC7A8, SLC7A9

Identifier: SMP0000134
